Organism: Rattus norvegicus
Source: Rat Genome Database disease ontology annotations
Evidence codes: IAGP association of genotype and phenotype; IEP expression pattern; ISO sequence orthology; ISS sequence or structural similarity

Genes annotated directly (10):
- Bmp4 (bone morphogenetic protein 4): IEP PMID:12552124; ISO from CTD PMID:16809920
- Cebpd (CCAAT/enhancer binding protein delta): IEP PMID:21980073; ISO from CTD PMID:21980073
- Hpgd (15-hydroxyprostaglandin dehydrogenase): ISO PMID:22580984
- Meis1 (Meis homeobox 1): ISO from ClinVar PMID:25741868
- Men1 (menin 1): ISS from MouseDO
- Myc (MYC proto-oncogene, bHLH transcription factor): IEP PMID:21980073; IEP PMID:22635680
- Nog (noggin): ISO PMID:12552124
- Npy5r (neuropeptide Y receptor Y5): IEP PMID:11026575
- Prl (prolactin): IAGP PMID:17260475; IEP PMID:17260475; ISO from CTD PMID:1407345 | sexual dimorphism, ISO PMID:12124824; ISO PMID:16029648
- Ptgs2 (prostaglandin-endoperoxide synthase 2): ISO PMID:22580984

Disease: prolactinoma
A pituitary adenoma which secretes PROLACTIN, leading to HYPERPROLACTINEMIA. Clinical manifestations include AMENORRHEA; GALACTORRHEA; IMPOTENCE; HEADACHE; visual disturbances; and CEREBROSPINAL FLUID RHINORRHEA.
Identifier: DOID:5394
Synonyms: lactotroph adenoma; lactotroph adenomas; Macroprolactinoma; macroprolactinomas; Microprolactinoma; microprolactinomas
Parent terms: is a functioning pituitary adenoma
